Norovirus Hu/GII/Seoul1282/KOR/2010 major capsid protein
Homo sapiens, Enrichr library Virus-Host PPI P-HIPSTer 2020

Set type: human proteins that interact, or are predicted to interact, with a virus or viral protein
Resource: http://phipster.org/

Genes (55):
SUMO2, LGALS1, UBD, PFAS, GRK2, NFKB1, ATM, EGFR, ERBB3, BRCA1, UBC, CTNNB1, MSN, NPM1, PSMB6, PIK3R1, CSNK2A1, HLA-A, ARHGEF4, STAT3, FN1, YWHAH, FLNA, EP300, KIR3DS1,
LILRB1, CD8A, TARS1, TERF2, SFN, RELA, YWHAB, THBS1, B2M, SUMO1, ITGA4, YWHAE, ERBB2, IGSF8, YWHAZ, APP, SRC, LILRB2, CDK2, GRB2, YWHAG, TRIM21, STAT1, YWHAQ, SQSTM1,
BAG3, AP2A1, EZR, TERF1, VCAM1
